Organism: Homo sapiens
Source: Enrichr library Virus-Host PPI P-HIPSTer 2020
Set type: human proteins that interact, or are predicted to interact, with a virus or viral protein
Resource: http://phipster.org/

Genes (20):
APP, BRCA1, CUL1, EP300, ESR1, FN1, GRB2, HSPA5, NPM1, SFN, SRC, STAT1, STAT3, VCAM1, YWHAB, YWHAE, YWHAG, YWHAH, YWHAQ, YWHAZ

Set: Human polyomavirus 10 VP1
